Cerebellum agenesis hydrocephaly
Homo sapiens, Enrichr library Rare Diseases AutoRIF ARCHS4 Predictions

Set type: genes associated with a disease
Resource: https://amp.pharm.mssm.edu/geneshot/

Genes (200):
ABAT, ABI2, ADAM11, ADCYAP1R1, ADGRB2, ADGRL1, AFDN, AGAP1, AGAP3, AGPAT4, ANK2, APBA1, APBA2, APC2, APLP1, APP, ARHGAP21, ARHGEF10L, ARHGEF25, ARHGEF4, ARNT2, ARVCF, ASPNAT, ATCAY, ATN1,
ATP1B2, ATP9A, B3GAT1, B4GALNT4, B4GAT1, BRSK1, BRSK2, BSN, C14orf132, CACNG7, CADM3, CADM4, CASKIN1, CBARP, CDC42BPB, CDH2, CDON, CELF3, CELSR2, CERS1, CHD7, CKB, CLIP2, CLIP3, CNTFR,
CORO2B, CSNK1E, CSPG5, CTIF, CTNNA2, CTNND2, CTXN1, DAB2IP, DAGLA, DCLK1, DCLK2, DDR1, DIRAS1, DLG4, DNM1, DPYSL3, DPYSL5, DTNA, DTX3, DYNC1LI2, EFS, ENC1, EPB41L1, EPN2, FADS2,
FAM131B, FAM168A, FAM171A1, FAM171A2, FEZ1, FMNL2, FZD3, GABBR1, GALNT17, GDI1, GNAO1, GPM6B, GPRC5B, HS6ST1, INSYN1, ITSN1, JPH4, KAZN, KCNJ10, KCNQ2, KIAA1549, KIF1A, KIF1B, KIF21A, KIF3C,
KIF5A, LLGL1, LMTK3, LRIG1, LRP3, LRRC4B, MAGED4B, MAPK4, MAPK8IP1, MAPK8IP2, MAPT, MARCKSL1, MAST1, MCF2L, MEGF8, MEIS3, METRN, MRAS, MTCL2, MTSS2, NCAM1, NCS1, NDFIP1, NDRG2, NDRG4,
NEO1, NFASC, NLGN2, NLGN3, NR2F1, NRCAM, NRXN2, NSG2, NYAP1, OLFM2, PALM, PCDHGC3, PCGF2, PCSK1N, PDZD4, PIANP, PLXNB1, PNMA2, PNMA8A, POU3F3, PPFIA3, PRRC2B, PRRT2, PRXL2A, PTPRD,
PTPRS, QKI, RAB6B, RCOR2, REEP2, RGMA, RGS12, RIMS3, RND2, RP3-403A15.5, RP5-1187M17.10, RUNDC3A, SCAMP5, SCD5, SDC3, SEPTIN3, SEZ6L2, SFXN5, SHC2, SHC3, SLC22A17, SLC25A23, SLC6A1, SMOC1, SPAG9,
SPTAN1, SPTBN2, SPTBN4, SRCIN1, SRGAP3, STOX2, SV2A, SYT11, TAFA5, TCAF1, THRA, TMEM59L, TNPO2, TRIM9, TTYH1, TTYH3, TUB, TYRO3, UNC13A, USP22, VANGL2, WASF3, YWHAE, ZNF358, ZNF462
